# outer dense fiber (GO:0001520)

Organism: Homo sapiens
Source: miEAA, GO Annotations indirect mature

microRNAs (1):
- hsa-miR-1236-3p
